Organism: Homo sapiens
Source: Harmonizome dataset HPO Gene-Disease Associations
Set type: phenotype
Association: gene-phenotype associations by mapping disease genes to disease phenotypes
Measurement: association by data aggregation

Genes (40):
BMPR1A, CCBE1, CFTR, CYBA, CYBB, EPCAM, FREM1, GREM1, IL10RB, ITGB2, KIF7, KIT, KRAS, LRRFIP2, LTBP4, MKKS, MLH1, MLH3, MNX1, MSH2, MSH6, NAA10, NCF1, NCF2, PDGFRA,
PIK3CA, PMS1, PMS2, RECQL4, RPS6KA3, SALL1, SALL4, SDHA, SDHB, SDHC, SMAD4, STK11, TGFBR2, UBR1, VANGL1

Set: abnormality of the rectum
An abnormaltiy of the rectum, the final segment of the large intestine that stores solid waste until it passes through the anus. (Human Phenotype Ontology, HP_0002034)
Link: http://compbio.charite.de/hpoweb/showterm?id=HP:0002034
